pontocerebellar hypoplasia type 1A
Danio rerio, Alliance of Genome Resources disease annotations

A pontocerebellar hypoplasia that is characterized by central and peripheral motor dysfunction, hypotonia, spasticity and failure to thrive, has material basis in homozygous or compound heterozygous mutation in the VRK1 gene.

Identifier: DOID:0060265
Synonyms: PCH1A; pontocerebellar hypoplasia with anterior horn cell disease; pontocerebellar hypoplasia with infantile spinal muscular atrophy
Parent terms: is a autosomal recessive disease; is a pontocerebellar hypoplasia type 1
Evidence codes: IEA electronic annotation

Associated genes (1):
- vrk1 (VRK serine/threonine kinase 1): implicated via orthology, IEA based on VRK1 (Hsa)
